# TSPY family (TSPY)

Organism: Homo sapiens
Source: HGNC gene groups

References: PMID:8244388, PMID:7849736.

Members (26):
TSPY1, TSPY10, TSPY11P, TSPY12P, TSPY13P, TSPY14P, TSPY15P, TSPY16P, TSPY17P, TSPY18P, TSPY19P, TSPY2, TSPY20P, TSPY21P, TSPY22P, TSPY23P, TSPY24P, TSPY25P, TSPY3, TSPY4, TSPY5P, TSPY6P, TSPY7P, TSPY8, TSPY9,
TSPYL3

Identifier: HGNC group 2303
Parent terms: subgroup of Nucleosome assembly protein superfamily
